# Segmental glomerulosclerosis

Organism: Homo sapiens
Source: Human Phenotype Ontology gene annotations

Segmental solidification of the glomerular tuft by increased extracellular matrix, causing glomerular capillary obliteration and can include hyalinosis, foam cells, hypertrophy of overlying glomerular epithelial cells, podocyte depletion, halo and adhesion of the tuft to the Bowman capsule.

Genes with this phenotype in their diseases (1):
- DGKE (diacylglycerol kinase epsilon): Immunoglobulin-mediated membranoproliferative glomerulonephritis (ORPHA:329903, frequent)

Identifier: HP:0033495
Parent terms: is a Glomerular sclerosis
